protein import into peroxisome membrane (GO:0045046)
Mus musculus, miEAA, GO Annotations indirect mature

microRNAs (7):
- mmu-miR-694
- mmu-miR-362-5p
- mmu-miR-34b-5p
- mmu-miR-669b-5p
- mmu-miR-758-3p
- mmu-miR-5101
- mmu-miR-324-3p
